Gene group: NF-kappa B complex subunits
Species: Homo sapiens
Database: HGNC gene groups
Description: NF-kappaB ( nuclear factor kappa-light-chain-enhancer of activated B cells ) is a protein complex that controls transcription of DNA, cytokine production and cell survival. NF-kappaB is found in almost all animal cell types and is involved in cellular responses to stimuli such as stress, cytokines, free radicals, ultraviolet irradiation, oxidized LDL, and bacterial or viral antigens. NF-kappaB plays a key role in regulating the immune response to infection (kappa light chains are critical components of immunoglobulins). Incorrect regulation of NF-kappaB has been linked to cancer, inflammatory and autoimmune diseases, septic shock, viral infection, and improper immune development. NF-kappaB has also been implicated in processes of synaptic plasticity and memory.
Identifier: HGNC group 1254

Members (5):
REL RELA NFKB2 NFKB1 RELB
